Organism: Mus musculus
Source: MSigDB 2026.2.Mm, GO biological process

Members (6):
Cdc25a, Gpbar1, Hdac6, Mtor, Nppb, Pkhd1

Set: GOBP_REGULATION_OF_CHOLANGIOCYTE_PROLIFERATION
regulation of cholangiocyte proliferation
Exact source: GO:1904054
